Organism: Rattus norvegicus
Source: Gene Ontology annotations
Aspect: molecular function
Evidence codes: IBA biological aspect of ancestor; IEA electronic annotation; ISO sequence orthology; ISS sequence or structural similarity

Genes annotated directly (3):
- Ptch2 (patched 2): enables, IEA; IBA; ISO
- B9d1 (B9 domain containing 1): enables, ISS; ISO
- Ptch1 (patched 1): enables, IEA; ISO

GO term: hedgehog receptor activity
Combining with a member of the hedgehog protein family and transmitting the signal across the membrane to initiate a change in cell activity.
Identifier: GO:0008158
Synonyms: patched activity
Parent terms: is a transmembrane signaling receptor activity
